GO term: regulation of hepatocyte growth factor receptor signaling pathway
Species: Canis lupus familiaris
Database: Gene Ontology annotations
Description: Any process that modulates the frequency, rate or extent of hepatocyte growth factor receptor signaling pathway.
Identifier: GO:1902202
Synonyms: regulation of HGF receptor signaling pathway; regulation of HGF receptor signalling pathway
Parent terms: is a regulation of signal transduction
Regulates: regulates hepatocyte growth factor receptor signaling pathway
Child terms with annotated genes: negative regulation of hepatocyte growth factor receptor signaling pathway (1); positive regulation of hepatocyte growth factor receptor signaling pathway (1)
Aspect: biological process
Evidence codes: IBA biological aspect of ancestor; IEA electronic annotation

Genes annotated directly (2):
- MACC1 (MET transcriptional regulator MACC1): involved in, IBA; IEA
- PTPN1 (protein tyrosine phosphatase non-receptor type 1): involved in, IEA

Further genes annotated to more specific terms (2):
ADAMTS12, ESM1
